pituitary gland benign neoplasm
Homo sapiens, DISEASES (Jensen lab), knowledge channel; confidence from 1 to 5

A benign neoplasm located in the pituitary gland.

Identifier: DOID:60009
Parent terms: is a endocrine organ benign neoplasm; is a Pituitary Neoplasms
Child terms with annotated genes: pituitary adenoma (1)

Genes annotated directly (1):
- PRL (prolactin): confidence 4, AmyCo
